# galactose:sodium symporter activity

Organism: Mus musculus
Source: Gene Ontology annotations
Aspect: molecular function
Evidence codes: ISO sequence orthology; ISS sequence or structural similarity

Enables the transfer of a solute or solutes from one side of a membrane to the other according to the reaction: galactose(out) + Na+(out) = glucose(in) + Na+(in).

Genes annotated directly (1):
- Slc5a1 (solute carrier family 5 (sodium/glucose cotransporter), member 1): enables, ISS; ISO

Identifier: GO:0015371
Parent terms: is a galactose transmembrane transporter activity; is a carbohydrate:monoatomic cation symporter activity; is a solute:sodium symporter activity
